PSMA7 (Homo sapiens): relations recorded in curated interaction databases

PSMA7 interacts with AAR2 (BioGRID) [PMID 28515276]; ABL1 (BioGRID) [PMID 16678104, 25620702]; ABL2 (BioGRID) [PMID 16678104]; ABRAXAS2 (IntAct) [PMID 19214193]; ACOT9 (BioGRID) [PMID 35831314]; ACTR6 (IntAct) [PMID 17353931]; ADRM1 (BioGRID/HPRD) [PMID 16990800, 26344197, 27114451, 35831314]; AGR2 (BioGRID) [PMID 30575818]; AIMP1 (BioGRID) [PMID 19362550]; AKIRIN2 (BioGRID) [PMID 34711951]; AMBRA1 (BioGRID) [PMID 25499913]; AMFR (IntAct/BioGRID) [PMID 22119785]; AP3M1 (BioGRID) [PMID 22863883]; APP (BioGRID) [PMID 21832049]; AR (BioGRID) [PMID 32814769]; ARHGAP39 (BioGRID) [PMID 32203420]; ATG5 (IntAct/BioGRID) [PMID 17353931, 36357363]; ATP1A1 (BioGRID) [PMID 35681168]; BABAM1 (IntAct) [PMID 19214193]; BAG3 (BioGRID) [PMID 23824909]; BAP1 (BioGRID) [PMID 35446349]; BARD1 (BioGRID) [PMID 22990118]; BIN1 (IntAct) [PMID 31413325]; BIRC3 (BioGRID) [PMID 30948266]; BRCA1 (BioGRID) [PMID 25620702, 26831064].
PSMA7 interacts with BRD4 (BioGRID) [PMID 32416067]; CAPN10 (IntAct/BioGRID) [PMID 21988832]; CAPZB (BioGRID) [PMID 35271311]; CCNF (BioGRID) [PMID 33729478]; CD274 (BioGRID) [PMID 32941674]; CEP85 (BioGRID) [PMID 26472760]; CFTR (IntAct/BioGRID) [PMID 26618866, 36012204]; COPS2 (IntAct) [PMID 19214193]; COPS3 (IntAct) [PMID 19214193]; COPS4 (IntAct) [PMID 19214193]; COPS5 (IntAct/BioGRID) [PMID 19214193, 21145461]; COPS6 (IntAct) [PMID 19214193]; COPS7A (IntAct) [PMID 19214193]; COPS8 (IntAct) [PMID 19214193]; CUL1 (IntAct/BioGRID) [PMID 16759355, 21145461]; CUL3 (BioGRID) [PMID 17699672]; CYLD (BioGRID) [PMID 27591049]; DCLRE1B (HPRD) [PMID 16990800]; DDB1 (IntAct) [PMID 19214193]; DDI1 (BioGRID) [PMID 27114451]; DDI2 (BioGRID) [PMID 27114451]; DDRGK1 (BioGRID) [PMID 32807901]; DESI1 (BioGRID) [PMID 29666234]; DHRS9 (HPRD) [PMID 16990800]; DNAJB5 (BioGRID) [PMID 33957083].
PSMA7 interacts with DNAJC2 (BioGRID) [PMID 33957083]; DNAJC7 (BioGRID) [PMID 33957083]; DUX4 (BioGRID) [PMID 26816005]; DUX4L9 (BioGRID) [PMID 26816005]; DVL2 (BioGRID) [PMID 31340145]; ECPAS (BioGRID) [PMID 28821611, 35271311]; ECSCR (IntAct/DIP/BioGRID) [PMID 19416853]; EEF2 (BioGRID) [PMID 35831314]; EFTUD2 (BioGRID) [PMID 28515276]; EGFR (IntAct/BioGRID) [PMID 20029029, 31980649]; EIF1B (IntAct) [PMID 17353931]; ELOC (HPRD) [PMID 16990800]; EPB41 (IntAct) [PMID 17353931]; EPM2AIP1 (IntAct/BioGRID) [PMID 32296183]; ERRFI1 (BioGRID) [PMID 20351267]; ESR2 (BioGRID) [PMID 29509190]; EXOSC9 (BioGRID) [PMID 26344197]; FBXO7 (BioGRID) [PMID 27503909]; FKBP8 (BioGRID) [PMID 17573772]; FN1 (BioGRID) [PMID 19738201]; FZR1 (BioGRID) [PMID 33306668]; GABARAPL2 (IntAct) [PMID 17353931]; GANAB (BioGRID) [PMID 35831314]; GART (BioGRID) [PMID 35831314]; GBF1 (BioGRID) [PMID 31519766].
PSMA7 interacts with GOLGA4 (BioGRID) [PMID 35831314]; HECW2 (BioGRID) [PMID 24163370]; HEXIM1 (BioGRID) [PMID 29845934]; HIF1A (IntAct/BioGRID/HPRD) [PMID 11389899, 18313384]; HLA-B (IntAct) [PMID 17353931]; HMGB1 (IntAct/BioGRID) [PMID 31694235, 32203420]; HSPA6 (BioGRID) [PMID 35831314]; HSPA8 (BioGRID) [PMID 32687490, 35831314]; HSPA9 (BioGRID) [PMID 35831314]; HTT (IntAct/BioGRID) [PMID 25959826, 32814053]; HUWE1 (IntAct/BioGRID) [PMID 19214193, 25147182]; IFI16 (BioGRID) [PMID 31665637]; IKBKE (IntAct/BioGRID) [PMID 17353931]; INSIG1 (BioGRID) [PMID 19815544]; INSIG2 (BioGRID) [PMID 19815544]; IQCB1 (IntAct/BioGRID) [PMID 21565611]; ISG15 (BioGRID) [PMID 16009940, 34599178]; ITGA4 (BioGRID) [PMID 22623428]; JUN (IntAct) [PMID 25609649]; KARS1 (BioGRID) [PMID 35831314]; KIF14 (BioGRID) [PMID 31586073]; KIF1B (BioGRID) [PMID 35831314]; KLF15 (IntAct/BioGRID) [PMID 35140242]; KLF16 (IntAct/BioGRID) [PMID 35140242]; KLF5 (IntAct/BioGRID) [PMID 35140242].
PSMA7 interacts with KLF8 (IntAct/BioGRID) [PMID 35140242]; L3MBTL1 (IntAct/BioGRID) [PMID 27705803]; L3MBTL4 (IntAct/BioGRID) [PMID 27705803]; LARP7 (BioGRID) [PMID 29845934]; LMNA (BioGRID) [PMID 35271311]; LRRK2 (IntAct/BioGRID) [PMID 31046837]; MAF (BioGRID) [PMID 32842143]; MAFB (BioGRID) [PMID 31822558]; MAP1B (BioGRID) [PMID 35777956]; MAP2K3 (IntAct/BioGRID) [PMID 31980649]; MAPK4 (IntAct/BioGRID) [PMID 23602568]; MAPK6 (IntAct/BioGRID) [PMID 23602568]; MAPT (IntAct) [PMID 26269332, 35063084]; MAT2A (BioGRID) [PMID 35831314]; MAVS (BioGRID) [PMID 19734229]; MCC (IntAct) [PMID 17353931]; MCM2 (BioGRID) [PMID 25963833]; MDM2 (BioGRID) [PMID 16337594, 20479273]; MEPCE (BioGRID) [PMID 29845934]; METTL14 (BioGRID) [PMID 36597993]; MFN2 (BioGRID) [PMID 32877691]; MOB3C (BioGRID) [PMID 37536630]; MRPS16 (BioGRID) [PMID 22939629]; MSH6 (HPRD) [PMID 16990800]; MSX2 (BioGRID) [PMID 35356984].
PSMA7 interacts with MYC (IntAct/BioGRID) [PMID 17314511, 29467282]; NAP1L1 (HPRD) [PMID 16990800]; NEDD8 (BioGRID) [PMID 16503656]; NEK4 (IntAct/BioGRID) [PMID 25798074]; NFX1 (BioGRID) [PMID 31059266]; NHLRC2 (BioGRID) [PMID 31594818]; NME2 (IntAct/BioGRID) [PMID 17353931]; NOD1 (BioGRID) [PMID 23839082]; NOS2 (BioGRID) [PMID 23438482]; NTRK1 (BioGRID) [PMID 25921289]; OBSL1 (BioGRID) [PMID 31343991]; OXTR (IntAct/BioGRID) [PMID 28298427]; P4HB (BioGRID) [PMID 26344197]; PAAF1 (IntAct/BioGRID) [PMID 19214193, 35831314]; PABPC1 (BioGRID) [PMID 35831314]; PDLIM5 (BioGRID) [PMID 35831314]; PELO (HPRD) [PMID 16990800]; PHB1 (BioGRID) [PMID 27025967]; PIH1D1 (BioGRID) [PMID 28515276]; PINK1 (BioGRID) [PMID 31300519]; PLEKHA4 (BioGRID) [PMID 31091453]; PLEKHG6 (IntAct/BioGRID) [PMID 32203420]; PLK1 (BioGRID/HPRD) [PMID 11205743]; POMP (IntAct/BioGRID/HPRD) [PMID 17189198, 17948026, 33961781]; PPP2CB (BioGRID) [PMID 35831314].
PSMA7 interacts with PPP3R1 (BioGRID) [PMID 21256111]; PRDX2 (BioGRID) [PMID 35831314]; PRKAB1 (IntAct) [PMID 17353931]; PRKN (IntAct/BioGRID/HPRD) [PMID 15987638, 23503661, 35256949, 36357363]; PRNP (BioGRID) [PMID 29791485]; PRPF4 (BioGRID) [PMID 35831314]; PSEN1 (IntAct/BioGRID) [PMID 25959826]; PSMA1 (IntAct/DIP/BioGRID/HPRD) [PMID 7811265, 9464850, 12376572, 14733938, 15225636, 15887188 and 14 more]; PSMA2 (IntAct/DIP/BioGRID/HPRD) [PMID 7811265, 12376572, 15225636, 15887188, 16990800, 17948026 and 11 more]; PSMA3 (IntAct/DIP/BioGRID/HPRD) [PMID 7811265, 9311996, 12376572, 15225636, 15887188, 16990800 and 12 more]; PSMA4 (IntAct/DIP/BioGRID) [PMID 9311996, 14733938, 15225636, 17948026, 22863883, 22939629 and 10 more]; PSMA5 (IntAct/DIP/BioGRID/HPRD) [PMID 7811265, 12376572, 15225636, 15887188, 16990800, 17948026 and 11 more]; PSMA6 (IntAct/DIP/BioGRID/HPRD) [PMID 7811265, 14733938, 15225636, 15887188, 16990800, 17948026 and 11 more]; PSMA8 (BioGRID) [PMID 22939629, 33961781]; PSMB1 (IntAct/DIP/BioGRID/HPRD) [PMID 7811265, 12376572, 15887188, 16990800, 17506986, 22863883 and 11 more]; PSMB10 (HPRD) [PMID 15887188]; PSMB2 (IntAct/DIP/BioGRID/HPRD) [PMID 7811265, 12376572, 15887188, 17948026, 22863883, 22939629 and 9 more]; PSMB3 (IntAct/DIP/BioGRID/HPRD) [PMID 7811265, 12376572, 15887188, 17948026, 22863883, 22939629 and 9 more]; PSMB4 (IntAct/DIP/BioGRID/HPRD) [PMID 7811265, 12376572, 15887188, 17948026, 22863883, 22939629 and 10 more]; PSMB5 (IntAct/DIP/BioGRID/HPRD) [PMID 7811265, 12376572, 22863883, 22939629, 25599644, 26344197 and 5 more]; PSMB6 (IntAct/DIP/BioGRID/HPRD) [PMID 7811265, 12376572, 15887188, 17948026, 22863883, 22939629 and 8 more]; PSMB7 (IntAct/DIP/BioGRID/HPRD) [PMID 7811265, 12376572, 15887188, 15987638, 16990800, 22863883 and 11 more]; PSMB8 (BioGRID/HPRD) [PMID 7811265, 15887188, 22939629, 26344197, 33961781, 35831314]; PSMB9 (IntAct/BioGRID/HPRD) [PMID 7811265, 15887188, 17506986, 17948026, 26186194, 26344197 and 3 more]; PSMC1 (IntAct/BioGRID/HPRD) [PMID 11361004, 16990800, 19214193, 22939629, 26344197, 27342858 and 4 more].
PSMA7 interacts with PSMC2 (IntAct/BioGRID/HPRD) [PMID 16990800, 19214193, 22939629, 26344197, 27342858, 28292943 and 4 more]; PSMC3 (IntAct/BioGRID/HPRD) [PMID 16990800, 19214193, 22939629, 26344197, 27342858, 29636472 and 3 more]; PSMC4 (IntAct/BioGRID/HPRD) [PMID 16990800, 19214193, 22939629, 26344197, 27342858, 29636472 and 3 more]; PSMC5 (IntAct/BioGRID/HPRD) [PMID 16990800, 19214193, 22939629, 26344197, 27342858, 29636472 and 2 more]; PSMC6 (IntAct/BioGRID/HPRD) [PMID 16990800, 22939629, 26344197, 27342858, 29636472, 30479383 and 2 more]; PSMD1 (IntAct/BioGRID) [PMID 15221960, 19214193, 22939629, 26344197, 29636472, 30479383 and 2 more]; PSMD10 (IntAct/BioGRID) [PMID 19214193, 35831314]; PSMD11 (IntAct/BioGRID/HPRD) [PMID 16990800, 19214193, 22939629, 26344197, 29636472, 30479383 and 2 more]; PSMD12 (IntAct/BioGRID/HPRD) [PMID 16990800, 19214193, 22939629, 26344197, 29636472, 30479383 and 2 more]; PSMD13 (IntAct/BioGRID/HPRD) [PMID 16990800, 17353931, 22939629, 26344197, 29636472, 30479383 and 2 more]; PSMD14 (IntAct/BioGRID) [PMID 17323924, 19214193, 22939629, 27428775, 28821611, 29636472 and 3 more]; PSMD2 (IntAct/BioGRID/HPRD) [PMID 16990800, 19214193, 22939629, 26344197, 29636472, 30479383 and 3 more]; PSMD3 (IntAct/BioGRID) [PMID 19214193, 22939629, 29636472, 30479383, 35271311, 35831314]; PSMD4 (IntAct/BioGRID/HPRD) [PMID 16678104, 16990800, 17646385, 22939629, 26344197, 27114451 and 4 more]; PSMD5 (IntAct/BioGRID) [PMID 19214193, 22939629, 26344197, 35831314]; PSMD6 (IntAct/BioGRID/HPRD) [PMID 15221960, 16990800, 19214193, 22939629, 26344197, 29636472 and 3 more]; PSMD7 (IntAct/BioGRID) [PMID 15221960, 19214193, 22939629, 26344197, 29636472, 30479383 and 1 more]; PSMD8 (IntAct/BioGRID) [PMID 22939629, 29636472, 30479383, 35831314]; PSMD9 (BioGRID) [PMID 35831314]; PSME1 (BioGRID) [PMID 22939629, 33961781, 35271311, 35831314]; PSME2 (BioGRID) [PMID 33961781, 35831314]; PSME3 (BioGRID) [PMID 22939629, 29934401, 33961781, 35271311, 35831314]; PSME4 (BioGRID) [PMID 22863883, 33961781, 35271311]; PSMF1 (BioGRID) [PMID 21988832, 33961781, 35271311]; PSMG1 (BioGRID) [PMID 17189198, 33961781, 35271311].
PSMA7 interacts with PSMG2 (BioGRID) [PMID 33961781, 35271311]; PSMG3 (BioGRID) [PMID 17189198, 33961781, 35271311]; PSMG4 (BioGRID) [PMID 33961781]; PTCH1 (BioGRID) [PMID 26885983]; PYCR3 (BioGRID) [PMID 22863883]; RAB7A (BioGRID) [PMID 14998988]; RAD23A (BioGRID/HPRD) [PMID 16990800, 19013454]; RAD23B (BioGRID/HPRD) [PMID 16990800, 27114451]; RB1 (BioGRID) [PMID 16337594]; RBM3 (BioGRID) [PMID 22939629]; RCL1 (HPRD) [PMID 16990800]; RECQL4 (BioGRID) [PMID 29229926]; RIPK2 (IntAct) [PMID 17353931]; RITA1 (BioGRID) [PMID 35701858]; RMND5B (IntAct/BioGRID) [PMID 27173435]; RNF181 (BioGRID) [PMID 33961781]; RNF185 (BioGRID) [PMID 17558393]; RNF20 (IntAct) [PMID 19214193]; RNF8 (BioGRID) [PMID 35831895]; SAMD1 (BioGRID) [PMID 22939629]; SEM1 (IntAct/BioGRID) [PMID 18775730, 30479383, 35271311]; SERF2 (HPRD) [PMID 16990800]; SERPINH1 (BioGRID) [PMID 35831314]; SHARPIN (BioGRID) [PMID 28775156]; SKP1 (IntAct/BioGRID) [PMID 27705803].
PSMA7 interacts with SLC16A11 (IntAct) [PMID 28666119]; SLX1A (IntAct/BioGRID) [PMID 19596235]; SLX1B (IntAct/BioGRID) [PMID 19596235]; SNRPA1 (BioGRID) [PMID 22939629]; SOX2 (BioGRID) [PMID 34732716]; SPOP (BioGRID) [PMID 32905556]; SPRTN (BioGRID) [PMID 33567341]; SPTBN1 (BioGRID) [PMID 22939629]; SRPK1 (IntAct) [PMID 23602568]; SYVN1 (IntAct/BioGRID) [PMID 22119785]; TBXA2R (BioGRID) [PMID 17202780, 17499743]; TERF1 (BioGRID) [PMID 20811636]; TIAM1 (BioGRID) [PMID 28292943]; TIMP2 (IntAct/BioGRID) [PMID 17353931]; TLX2 (IntAct/BioGRID) [PMID 35140242]; TNFAIP3 (BioGRID) [PMID 34839354]; TNIP2 (BioGRID) [PMID 27609421]; TRIM67 (BioGRID) [PMID 36215168]; TSC22D2 (BioGRID) [PMID 27337956]; TSC22D4 (BioGRID) [PMID 33961781]; TXNDC5 (BioGRID) [PMID 35831314]; TXNL1 (BioGRID) [PMID 35831314]; UBB (IntAct) [PMID 30479383]; UBC (BioGRID) [PMID 16196087]; UBE2M (BioGRID) [PMID 28581483].
PSMA7 interacts with UBE3A (BioGRID) [PMID 22645313, 29426014, 30257870]; UBQLN1 (BioGRID) [PMID 19822669, 27114451]; UBQLN2 (BioGRID) [PMID 27114451]; UBQLN4 (BioGRID) [PMID 29666234]; UCHL5 (IntAct/BioGRID) [PMID 18922472, 19490896, 26344197, 34761751]; UNKL (BioGRID) [PMID 32460013]; USP14 (BioGRID) [PMID 30425250, 31901637]; USP9Y (IntAct) [PMID 19214193]; VCAM1 (IntAct/BioGRID) [PMID 19738201, 22623428]; VCP (BioGRID) [PMID 21988832, 35562734, 35831314]; VIRMA (BioGRID) [PMID 29507755]; WDR5 (BioGRID) [PMID 35831314]; XBP1 (IntAct) [PMID 19941857]; YOD1 (IntAct/BioGRID) [PMID 32296183]; YWHAE (BioGRID) [PMID 35831314]; ZNF197 (HPRD) [PMID 7811265, 12376572, 15225636, 15887188, 17948026]; ZRANB1 (BioGRID) [PMID 35944360].
PSMA7 is in a complex with ADRM1 (IntAct) [PMID 14681455, 19489727, 29636472]; PSMA1 (IntAct/CORUM) [PMID 7811265, 11676531, 11812135, 14681455, 19489727, 29636472]; PSMA2 (IntAct/CORUM) [PMID 7811265, 11676531, 11812135, 14681455, 19489727, 29636472]; PSMA3 (IntAct/CORUM) [PMID 7811265, 11676531, 11812135, 14681455, 19489727, 29636472]; PSMA4 (IntAct/CORUM) [PMID 7811265, 11676531, 11812135, 14681455, 19489727, 29636472]; PSMA5 (IntAct/CORUM) [PMID 7811265, 11676531, 11812135, 14681455, 19489727, 29636472]; PSMA6 (IntAct/CORUM) [PMID 7811265, 11676531, 11812135, 14681455, 19489727, 29636472]; PSMB1 (IntAct/CORUM) [PMID 7811265, 11676531, 11812135, 14681455, 19489727, 29636472]; PSMB2 (IntAct/CORUM) [PMID 7811265, 11676531, 11812135, 14681455, 19489727, 29636472]; PSMB3 (IntAct/CORUM) [PMID 7811265, 11676531, 11812135, 14681455, 19489727, 29636472]; PSMB4 (IntAct/CORUM) [PMID 7811265, 11676531, 11812135, 14681455, 19489727, 29636472]; PSMB5 (IntAct/CORUM) [PMID 7811265, 11676531, 11812135, 14681455, 19489727, 29636472]; PSMB6 (IntAct/CORUM) [PMID 7811265, 11676531, 11812135, 14681455, 19489727, 29636472]; PSMB7 (IntAct/CORUM) [PMID 7811265, 11676531, 11812135, 14681455, 19489727, 29636472]; PSMC1 (IntAct/CORUM) [PMID 11676531, 11812135, 14681455, 19489727, 29636472]; PSMC2 (IntAct/CORUM) [PMID 11676531, 11812135, 14681455, 19489727, 29636472]; PSMC3 (IntAct/CORUM) [PMID 11676531, 11812135, 14681455, 19489727, 29636472]; PSMC4 (IntAct/CORUM) [PMID 11676531, 11812135, 14681455, 19489727, 29636472]; PSMC5 (IntAct/CORUM) [PMID 11676531, 11812135, 14681455, 19489727, 29636472]; PSMC6 (IntAct/CORUM) [PMID 11676531, 11812135, 14681455, 19489727, 29636472]; PSMD1 (IntAct/CORUM) [PMID 11676531, 14681455, 19489727, 29636472]; PSMD10 (CORUM) [PMID 11676531]; PSMD11 (IntAct/CORUM) [PMID 11676531, 14681455, 19489727, 29636472]; PSMD12 (IntAct/CORUM) [PMID 11676531, 14681455, 19489727, 29636472]; PSMD13 (IntAct/CORUM) [PMID 11676531, 11812135, 14681455, 19489727, 29636472].
PSMA7 is in a complex with PSMD14 (IntAct/CORUM) [PMID 11676531, 14681455, 19489727, 29636472]; PSMD2 (IntAct/CORUM) [PMID 11676531, 14681455, 19489727, 29636472]; PSMD3 (IntAct/CORUM) [PMID 11676531, 14681455, 19489727, 29636472]; PSMD4 (IntAct/CORUM) [PMID 11676531, 11812135, 14681455, 19489727, 29636472]; PSMD5 (CORUM) [PMID 11676531]; PSMD6 (IntAct/CORUM) [PMID 11676531, 14681455, 19489727, 29636472]; PSMD7 (IntAct/CORUM) [PMID 11676531, 14681455, 19489727, 29636472]; PSMD8 (IntAct/CORUM) [PMID 11676531, 14681455, 19489727, 29636472]; PSMD9 (CORUM) [PMID 11676531]; PSME1 (CORUM) [PMID 11676531]; PSME2 (CORUM) [PMID 11676531]; PSME3 (CORUM) [PMID 7811265]; SEM1 (IntAct) [PMID 14681455, 19489727, 29636472].